GO term: structural constituent of postsynaptic intermediate filament cytoskeleton
Species: Canis lupus familiaris
Database: Gene Ontology annotations
Description: The action of a molecule that contributes to the structural integrity of a postsynaptic intermediate filament cytoskeleton.
Identifier: GO:0099184
Parent terms: is a structural constituent of cytoskeleton; is a structural constituent of postsynapse
Aspect: molecular function
Evidence codes: IBA biological aspect of ancestor; IEA electronic annotation

Genes annotated directly (3):
- INA (internexin neuronal intermediate filament protein alpha): enables, IBA; IEA
- NEFH (neurofilament heavy chain): enables, IBA; IEA
- NEFL (neurofilament light chain): enables, IBA; IEA
